Organism: Homo sapiens
Source: Human Phenotype Ontology gene annotations

Genes with this phenotype in their diseases (1):
- LMX1B (LIM homeobox transcription factor 1 beta): nail-patella syndrome (OMIM:161200)

Phenotype: Quadriceps aplasia
Absence of the quadriceps muscle.
Identifier: HP:0009788
Synonyms: Absent quads
Parent terms: is a Aplasia/Hypoplasia of the quadriceps; is a Aplasia of the musculature
